Organism: Homo sapiens
Source: Harmonizome dataset DisGeNET Gene-Disease Associations
Set type: disease
Association: gene-disease associations curated from genetic association studies
Measurement: genetic association by data aggregation from genome-wide association and other genetic association studies

Genes (14):
- ABCA1 (ATP binding cassette subfamily A member 1)
- ACTB (actin beta)
- ATAD1 (ATPase family AAA domain containing 1)
- CCL2 (C-C motif chemokine ligand 2)
- CD36 (CD36 molecule (CD36 blood group))
- CNN1 (calponin 1)
- COL1A1 (collagen type I alpha 1 chain)
- DPP4 (dipeptidyl peptidase 4)
- EFNB2 (ephrin B2)
- HDAC2 (histone deacetylase 2)
- NAAA (N-acylethanolamine acid amidase)
- SIX1 (SIX homeobox 1)
- TGFB1 (transforming growth factor beta 1)
- TLR4 (toll like receptor 4)

Set: Platelet Glycoprotein Iv Deficiency
Link: https://www.disgenet.org/browser/0/1/0/C1842090
